proteoglycan biosynthetic process
Danio rerio, FishEnrichr library Phenotype GeneRIF

Set type: genes linked to the term through PubMed papers that mention both

Genes (12):
- dre-mir-143-1 (microRNA 143-1)
- gja1b (gap junction protein alpha 1b)
- gpc4 (glypican 4)
- hapln1a (hyaluronan and proteoglycan link protein 1a)
- hmmr (hyaluronan mediated motility receptor)
- nppa (natriuretic peptide A)
- nppb (natriuretic peptide B)
- scube1 (signal peptide, CUB domain, EGF-like 1)
- sdc4 (syndecan 4)
- sema3d (sema domain, immunoglobulin domain (Ig), short basic domain, secreted, (semaphorin) 3D)
- tie1 (tyrosine kinase with immunoglobulin-like and EGF-like domains 1)
- wnt5b (wingless-type MMTV integration site family, member 5b)
